Organism: Drosophila melanogaster
Source: Gene Ontology annotations
Aspect: molecular function
Evidence codes: IBA biological aspect of ancestor; IEA electronic annotation; ISS sequence or structural similarity; NAS non-traceable author statement

Genes annotated directly (3):
- PIG-O (Phosphatidylinositol glycan anchor biosynthesis class O): enables, IEA; ISS; IBA
- PIG-N (Phosphatidylinositol glycan anchor biosynthesis class N): enables, IEA; ISS; IBA
- PIG-G (Phosphatidylinositol glycan anchor biosynthesis class G): enables, IEA; ISS; IBA

Genes annotated directly: enables, IEA; IBA (4):
CG13978, CG4907, CG5342, CG6790

Complexes and other annotated entities (1):
- Glycosylphosphatidylinsitol ethanolamine-phosphate transferase III complex: enables, NAS PMID:29484956

GO term: mannose-ethanolamine phosphotransferase activity
Catalysis of the transfer of ethanolamine phosphate to a mannose residue in the GPI lipid precursor.
Identifier: GO:0051377
Synonyms: addition of ethanolamine phosphate to mannose of GPI precursor; EtN-P transferase activity
Parent terms: is a phosphotransferase activity, for other substituted phosphate groups
